Low set ears
Homo sapiens, Enrichr library DisGeNET

Set type: genes associated with a disease
Resource: https://www.disgenet.org

Genes (292):
SEPTIN9, ACOX1, ACP5, ACTB, ADAMTS3, ADGRG6, ADSL, AHDC1, AHI1, ALDH18A1, ALG13, ALG9, ALX3, ALX4, AMER1, ANTXR1, AP3B1, AP3D1, ARID1A, ARID1B, ARVCF, ARX, ASCL1, ASXL1, ASXL2,
ATIC, ATP6V0A2, ATP6V1A, ATP6V1E1, ATPAF2, ATR, ATRX, AUTS2, B3GAT3, B4GALT7, BCL11A, BCOR, BDNF, BMPER, BRAF, BRF1, BUB1B, C12orf57, CBL, CCBE1, CCDC22, CD96, CDC45, CDC6, CDCA7,
CDKN1C, CDT1, CHAMP1, CHD4, CHRNA1, CHRND, CHRNG, CHST3, CILK1, COL11A1, COL11A2, COL13A1, COL2A1, COMT, CPAP, CPLANE1, CPT2, CREBBP, CRLF1, CRPPA, CSNK2A1, CTSD, CWC27, DCPS, DHCR7,
DHODH, DIS3L2, DLX4, DNMT3B, DOCK6, DPH1, DYNC2LI1, EBF3, EBP, EDN3, EDNRA, EEF1A2, EFEMP2, EFTUD2, EIF4A3, EP300, EPG5, ERCC4, ERCC5, ESCO2, EYA1, FAM20C, FANCB, FAT4, FBN1,
FGF20, FGFR1, FGFR2, FHL1, FIG4, FLNA, FRAS1, FREM2, FRMD4A, GATA4, GBA1, GDNF, GJA1, GK, GLE1, GLIS3, GLUL, GMNN, GNAI3, GNE, GNS, GP1BB, GPC6, GREB1L, GRIP1,
HDAC6, HERC1, HIRA, HRAS, HSD17B4, HSPG2, IFT52, IGBP1, IGF2, INPP5E, INSR, IRX5, ITCH, ITGA8, JMJD1C, KAT6A, KAT6B, KCNJ2, KCTD1, KIAA0586, KIF7, KIFBP, KLHL7, KMT2A, KRAS,
LARP7, LBR, LIFR, LMBRD1, LMNA, LRP2, LRRC8A, MAF, MAPRE2, MARS2, MBD5, MBTPS2, MCTP2, MECP2, MED12, MED13L, MEF2C, MEGF8, MKS1, MMACHC, MRPS16, MRPS22, MVK, MYCN, MYO18B,
NAA10, NALCN, NEB, NF1, NFIA, NFIX, NIPBL, NOTCH2, NOTCH3, NRAS, OCLN, OFD1, ORC1, ORC4, ORC6, OTUD6B, PACS1, PAFAH1B1, PAM16, PAX1, PAX2, PCLO, PCNT, PEX12, PEX2,
PEX26, PEX3, PEX5, PHOX2B, PIEZO2, PIGN, PLCB4, PLOD3, POGZ, POR, PORCN, PPM1D, PPP1CB, PSAT1, PTCH1, PTF1A, PTH1R, PTPN11, PYCR2, QARS, RAB23, RAF1, RB1, RBM10, RERE,
RET, RIPK4, RIT1, RNASEH2A, RNU4ATAC, RPL35A, RPS23, RPS6KA3, RREB1, RSPRY1, SATB2, SEC24C, SETBP1, SF3B4, SH3PXD2B, SHOC2, SIM1, SKI, SKIC3, SLC6A9, SMAD4, SMG9, SMOC1, SNRPB, SON,
SOX11, SOX5, SOX9, SPECC1L, SRD5A3, STAC3, STAMBP, TALDO1, TAPT1, TBCE, TBX1, TBX15, TCTN2, TCTN3, TFAP2A, TFAP2B, TGDS, TMEM165, TMEM216, TMEM237, TMEM70, TUBB, TWIST1, TWIST2, UFD1,
UNC80, USP9X, VAC14, VIPAS39, VPS33B, WASHC5, WDR35, WDR73, WNT3, WNT4, WNT7A, XYLT2, YWHAE, ZBTB18, ZBTB24, ZMPSTE24, ZNF592
